Relations of Homo sapiens LRTM1 in curated interaction databases, through Pathway Commons

LRTM1 interacts with ATPAF2 (BioGRID) [PMID 33961781]; GNPDA2 (BioGRID) [PMID 33961781]; MAL (IntAct/BioGRID) [PMID 32296183]; NAE1 (BioGRID) [PMID 33961781]; PITHD1 (BioGRID) [PMID 26186194]; PTPRF (BioGRID) [PMID 33961781]; UBA3 (BioGRID) [PMID 33961781].